Organism: Homo sapiens
Source: Human Phenotype Ontology gene annotations

Genes with this phenotype in their diseases (135):
- AASS (aminoadipate-semialdehyde synthase): Hyperlysinemia (ORPHA:2203, occasional)
- ABCB7 (ATP binding cassette subfamily B member 7): X-linked sideroblastic anemia and spinocerebellar ataxia (ORPHA:2802, frequent)
- ADSL (adenylosuccinate lyase): adenylosuccinate lyase deficiency (OMIM:103050)
- ALDH18A1 (aldehyde dehydrogenase 18 family member A1): cutis laxa, autosomal dominant 3 (OMIM:616603, 3/8); Autosomal dominant cutis laxa (ORPHA:90348, occasional)
- ALS2 (alsin Rho guanine nucleotide exchange factor ALS2): Juvenile amyotrophic lateral sclerosis (ORPHA:300605, frequent)
- ANO10 (anoctamin 10): Adult-onset autosomal recessive cerebellar ataxia (ORPHA:284289, frequent)
- ATG5 (autophagy related 5): spinocerebellar ataxia, autosomal recessive 25 (OMIM:617584, 2/2)
- ATP13A2 (ATPase cation transporting 13A2): Kufor-Rakeb syndrome (OMIM:606693, 2/2); Juvenile amyotrophic lateral sclerosis (ORPHA:300605, frequent)
- BCAT2 (branched chain amino acid transaminase 2): hypervalinemia and hyperleucine-isoleucinemia (OMIM:618850, 1/1)
- BORCS8 (BLOC-1 related complex subunit 8): neurodegeneration, infantile-onset, with optic atrophy and brain abnormalities (OMIM:620987, 2/2)
- BSCL2 (BSCL2 lipid droplet biogenesis associated, seipin): Progressive encephalopathy-severe neurodegeneration-lipodystrophy syndrome (ORPHA:363400, frequent)
- CADM3 (cell adhesion molecule 3): Charcot-Marie-Tooth disease, axonal, type 2FF (OMIM:619519, 1/4)
- CAMTA1 (calmodulin binding transcription activator 1): Non-progressive cerebellar ataxia with intellectual disability (ORPHA:314647, very rare)
- CARS1 (cysteinyl-tRNA synthetase 1): microcephaly, developmental delay, and brittle hair syndrome (OMIM:618891, 1/4)
- CDC40 (cell division cycle 40): pontocerebellar hypoplasia, type 15 (OMIM:619302, 8/9)
- CHMP1A (charged multivesicular body protein 1A): pontocerebellar hypoplasia type 8 (OMIM:614961, 1/6)
- CNBP (CCHC-type zinc finger nucleic acid binding protein): Proximal myotonic myopathy (ORPHA:606, occasional)
- COG5 (component of oligomeric golgi complex 5): COG5-CDG (ORPHA:263487, occasional)
- COQ5 (coenzyme Q5, methyltransferase): coenzyme q10 deficiency, primary, 9 (OMIM:619028, 2/3)
- COQ8A (coenzyme Q8A): Autosomal recessive ataxia due to ubiquinone deficiency (ORPHA:139485, frequent)
- COX10 (cytochrome c oxidase assembly factor heme A:farnesyltransferase COX10): mitochondrial complex IV deficiency, nuclear type 1 (OMIM:220110, 11/11); mitochondrial complex IV deficiency, nuclear type 3 (OMIM:619046, 1/1)
- COX11 (cytochrome c oxidase copper chaperone COX11): mitochondrial complex IV deficiency, nuclear type 23 (OMIM:620275, 1/2)
- COX15 (cytochrome c oxidase assembly factor COX15): mitochondrial complex IV deficiency, nuclear type 1 (OMIM:220110, 11/11)
- COX5A (cytochrome c oxidase subunit 5A): mitochondrial complex IV deficiency, nuclear type 20 (OMIM:619064)
- COX6B1 (cytochrome c oxidase subunit 6B1): mitochondrial complex IV deficiency, nuclear type 1 (OMIM:220110, 11/11)
- COXFA4 (cytochrome c oxidase associated subunit FA4): mitochondrial complex IV deficiency, nuclear type 21 (OMIM:619065)
- DARS1 (aspartyl-tRNA synthetase 1): hypomyelination with brain stem and spinal cord involvement and leg spasticity (OMIM:615281, 10/10)
- DLAT (dihydrolipoamide S-acetyltransferase): pyruvate dehydrogenase E2 deficiency (OMIM:245348, 1/2)
- ELN (elastin): Autosomal dominant cutis laxa (ORPHA:90348, occasional)
- ELOVL1 (ELOVL fatty acid elongase 1): ichthyotic keratoderma, spasticity, hypomyelination, and dysmorphic facial features (OMIM:618527, 1/2)
- EPG5 (ectopic P-granules 5 autophagy tethering factor): neurodevelopmental disorder with parkinsonism or other movement abnormalities (OMIM:621506, 10/14)
- ERCC1 (ERCC excision repair 1, endonuclease non-catalytic subunit): cerebrooculofacioskeletal syndrome 4 (OMIM:610758, 1/1)
- ERLIN1 (ER lipid raft associated 1): Juvenile amyotrophic lateral sclerosis (ORPHA:300605, frequent)
- EXOSC9 (exosome component 9): pontocerebellar hypoplasia, type 1D (OMIM:618065, 1/3)
- FASTKD2 (FASTK mitochondrial RNA regulator 2): mitochondrial complex IV deficiency, nuclear type 1 (OMIM:220110, 11/11)
- FBLN5 (fibulin 5): Autosomal dominant cutis laxa (ORPHA:90348, occasional)
- FTL (ferritin light chain): Neuroferritinopathy (ORPHA:157846, occasional)
- FUCA1 (alpha-L-fucosidase 1): fucosidosis (OMIM:230000, 1/1)
- FUS (FUS DNA/RNA binding protein): Juvenile amyotrophic lateral sclerosis (ORPHA:300605, frequent)
- GBA2 (glucosylceramidase beta 2): Autosomal recessive cerebellar ataxia with late-onset spasticity (ORPHA:352641, frequent)
- GCH1 (GTP cyclohydrolase 1): Autosomal dominant dopa-responsive dystonia (ORPHA:98808, frequent)
- GDAP2 (ganglioside induced differentiation associated protein 2): spinocerebellar ataxia, autosomal recessive 27 (OMIM:618369, 2/2)
- GEMIN5 (gem nuclear organelle associated protein 5): neurodevelopmental disorder with cerebellar atrophy and motor dysfunction (OMIM:619333, 15/25)
- GLE1 (GLE1 RNA export mediator): lethal arthrogryposis-anterior horn cell disease syndrome (OMIM:611890)
- GLYCTK (glycerate kinase): D-glyceric aciduria (OMIM:220120, 1/3)
- GNE (glucosamine (UDP-N-acetyl)-2-epimerase/N-acetylmannosamine kinase): Juvenile amyotrophic lateral sclerosis (ORPHA:300605, frequent)
- GNS (glucosamine (N-acetyl)-6-sulfatase): mucopolysaccharidosis type 3D (OMIM:252940, 1/3)
- GRM1 (glutamate metabotropic receptor 1): spinocerebellar ataxia 44 (OMIM:617691, 1/7)
- GTPBP2 (GTP binding protein 2): Jaberi-Elahi syndrome (OMIM:617988, 2/2)
- H4C5 (H4 clustered histone 5): Tessadori-Van Haaften neurodevelopmental syndrome 3 (OMIM:619950, 1/17)
- HARS1 (histidyl-tRNA synthetase 1): Autosomal dominant Charcot-Marie-Tooth disease type 2W (ORPHA:488333, frequent)
- IER3IP1 (immediate early response 3 interacting protein 1): microcephaly, epilepsy, and diabetes syndrome 1 (OMIM:614231)
- IMPDH2 (inosine monophosphate dehydrogenase 2): Autosomal dominant dopa-responsive dystonia (ORPHA:98808, frequent)
- ITPR1 (inositol 1,4,5-trisphosphate receptor type 1): spinocerebellar ataxia type 29 (OMIM:117360, 1/1)
- JAM2 (junctional adhesion molecule 2): basal ganglia calcification, idiopathic, 8, autosomal recessive (OMIM:618824, 5/7)
- KCNMA1 (potassium calcium-activated channel subfamily M alpha 1): generalized epilepsy-paroxysmal dyskinesia syndrome (OMIM:609446, 2/2)
- LETM1 (leucine zipper and EF-hand containing transmembrane protein 1): neurodegeneration, childhood-onset, with multisystem involvement due to mitochondrial dysfunction (OMIM:620089, 4/10)
- LYRM7 (LYR motif containing 7): mitochondrial complex III deficiency nuclear type 8 (OMIM:615838, 6/6)
- MAL (mal, T cell differentiation protein (MAL blood group)): leukodystrophy, hypomyelinating, 28 (OMIM:620978, 1/1)
- MARK2 (microtubule affinity regulating kinase 2): autosomal dominant intellectual developmental disorder 76 (OMIM:621285, 1/1)
- MDGA2 (MAM domain containing glycosylphosphatidylinositol anchor 2): developmental and epileptic encephalopathy 122 (OMIM:621608, 6/6)
- MMAA (metabolism of cobalamin associated A): methylmalonic aciduria, cblA type (OMIM:251100, 1/1)
- MMADHC (metabolism of cobalamin associated D): methylmalonic aciduria and homocystinuria type cblD (OMIM:277410, 1/1)
- MRPS25 (mitochondrial ribosomal protein S25): combined oxidative phosphorylation deficiency 50 (OMIM:619025, 1/1)
- MSTN (myostatin): myostatin-related muscle hypertrophy (OMIM:614160, 1/1)
- MT-TL1 (mitochondrially encoded tRNA leucine 1 (UUA/G)): Mitochondrial DNA-related progressive external ophthalmoplegia (ORPHA:663, frequent)
- MT-TL2 (mitochondrially encoded tRNA leucine 2 (CUN)): Mitochondrial DNA-related progressive external ophthalmoplegia (ORPHA:663, frequent)
- MT-TN (mitochondrially encoded tRNA asparagine): mitochondrial complex IV deficiency, nuclear type 1 (OMIM:220110, 11/11); Mitochondrial DNA-related progressive external ophthalmoplegia (ORPHA:663, frequent)
- MT-TS1 (mitochondrially encoded tRNA serine 1 (UCN)): mitochondrial complex IV deficiency, nuclear type 1 (OMIM:220110, 11/11); Mitochondrial DNA-related progressive external ophthalmoplegia (ORPHA:663, frequent)
- NDUFS8 (NADH:ubiquinone oxidoreductase core subunit S8): mitochondrial complex I deficiency, nuclear type 2 (OMIM:618222, 1/1)
- NFIX (nuclear factor I X): Marshall-Smith syndrome (OMIM:602535, 5/15)
- NFU1 (NFU1 iron-sulfur cluster scaffold): hereditary spastic paraplegia 93 (OMIM:620938, 17/18)
- NOTCH3 (notch receptor 3): autosomal recessive cerebral arteriopathy with subcortical infarcts and leukoencephalopathy 1 (OMIM:621295, 3/3)
- NR4A2 (nuclear receptor subfamily 4 group A member 2): Autosomal dominant dopa-responsive dystonia (ORPHA:98808, frequent)
- NSD1 (nuclear receptor binding SET domain protein 1): Sotos syndrome (OMIM:117550, 2/2)
- PAK3 (p21 (RAC1) activated kinase 3): intellectual developmental disorder, X-linked 30 (OMIM:300558, 2/2)
- PARK7 (Parkinsonism associated deglycase): autosomal recessive early-onset Parkinson disease 7 (OMIM:606324, 3/4)
- PDE8B (phosphodiesterase 8B): autosomal dominant striatal neurodegeneration type 1 (OMIM:609161, 1/1)
- PEX16 (peroxisomal biogenesis factor 16): peroxisome biogenesis disorder 8B (OMIM:614877, 2/4)
- PEX19 (peroxisomal biogenesis factor 19): peroxisome biogenesis disorder 12A (Zellweger) (OMIM:614886, 1/1)
- PI4K2A (phosphatidylinositol 4-kinase type 2 alpha): neurodevelopmental disorder with hyperkinetic movements, seizures, and structural brain abnormalities (OMIM:620732, 4/4)
- PIGA (phosphatidylinositol glycan anchor biosynthesis class A): multiple congenital anomalies-hypotonia-seizures syndrome 2 (OMIM:300868, 3/3)
- PITRM1 (pitrilysin metallopeptidase 1): spinocerebellar ataxia, autosomal recessive 30 (OMIM:619405, 1/4)
- PKDCC (protein kinase domain containing, cytoplasmic): rhizomelic limb shortening with dysmorphic features (OMIM:618821, 1/2)
- PLA2G6 (phospholipase A2 group VI): autosomal recessive Parkinson disease 14 (OMIM:612953, 1/3)
- PMPCA (peptidase, mitochondrial processing subunit alpha): Autosomal recessive cerebelloparenchymal disorder type 3 (ORPHA:1170, frequent)
- POU4F1 (POU class 4 homeobox 1): Non-progressive cerebellar ataxia with intellectual disability (ORPHA:314647, very rare)
- PPIL1 (peptidylprolyl isomerase like 1): pontocerebellar hypoplasia, type 14 (OMIM:619301, 8/9)
- PPP1R15B (protein phosphatase 1 regulatory subunit 15B): microcephaly, short stature, and impaired glucose metabolism 2 (OMIM:616817); Primary microcephaly-mild intellectual disability-young-onset diabetes syndrome (ORPHA:391408, occasional)
- PRR12 (proline rich 12): neuroocular syndrome 1 (OMIM:619539, 1/3)
- RAB3A (RAB3A, member RAS oncogene family): Spinocerebellar ataxia 52 (OMIM:621535, 12/18)
- REEP1 (receptor accessory protein 1): Autosomal dominant spastic paraplegia type 31 (ORPHA:101011, very frequent)
- REPS1 (RALBP1 associated Eps domain containing 1): neurodegeneration with brain iron accumulation 7 (OMIM:617916, 1/2)
- RNASEH1 (ribonuclease H1): progressive external ophthalmoplegia with mitochondrial DNA deletions, autosomal recessive 2 (OMIM:616479, 1/4)
- RNF170 (ring finger protein 170): spastic paraplegia 85, autosomal recessive (OMIM:619686, 9/9)
- RTN2 (reticulon 2): hereditary spastic paraplegia 12 (OMIM:604805, 3/3)
- SCN1A (sodium voltage-gated channel alpha subunit 1): developmental and epileptic encephalopathy 6B (OMIM:619317, 1/9)
- SCO1 (synthesis of cytochrome C oxidase 1): mitochondrial complex IV deficiency, nuclear type 1 (OMIM:220110, 11/11)
- SCO2 (synthesis of cytochrome C oxidase 2): mitochondrial complex IV deficiency, nuclear type 1 (OMIM:220110, 11/11)
- SEL1L (SEL1L adaptor subunit of SYVN1 ubiquitin ligase): progressive ataxia absent speech neurodevelopmental disorder with poor growth and dysmorphic facies (OMIM:621067, 3/4)
- SET (SET nuclear proto-oncogene): intellectual developmental disorder, autosomal dominant 58 (OMIM:618106, 1/5)
- SIGMAR1 (sigma receptor chaperone 1): Juvenile amyotrophic lateral sclerosis (ORPHA:300605, frequent)
- SLC16A2 (solute carrier family 16 member 2): Allan-Herndon-Dudley syndrome (ORPHA:59, occasional)
- SLC1A4 (solute carrier family 1 member 4): spastic tetraplegia-thin corpus callosum-progressive postnatal microcephaly syndrome (OMIM:616657, 1/2)
- SLC39A14 (solute carrier family 39 member 14): hypermanganesemia with dystonia 2 (OMIM:617013, 1/9)
- SLC52A3 (solute carrier family 52 member 3): Brown-Vialetto-van Laere syndrome 1 (OMIM:211530, 1/9)
- SLC6A5 (solute carrier family 6 member 5): hyperekplexia 3 (OMIM:614618, 1/6)
- SLC9A7 (solute carrier family 9 member A7): intellectual developmental disorder, X-linked 108 (OMIM:301024, 2/5)
- SMC5 (structural maintenance of chromosomes 5): Atelis syndrome 2 (OMIM:620185, 1/4)
- SMG9 (SMG9 nonsense mediated mRNA decay factor): NEURODEVELOPMENTAL DISORDER WITH INTENTION TREMOR, PYRAMIDAL SIGNS, DYSPRAXIA, AND OCULAR ANOMALIES (OMIM:619995, 5/5)
- SORD (sorbitol dehydrogenase): Juvenile amyotrophic lateral sclerosis (ORPHA:300605, frequent)
- SPAST (spastin): Autosomal dominant spastic paraplegia type 4 (ORPHA:100985, frequent)
- SPG11 (SPG11 vesicle trafficking associated, spatacsin): Juvenile amyotrophic lateral sclerosis (ORPHA:300605, frequent)
- SPTBN1 (spectrin beta, non-erythrocytic 1): developmental delay, impaired speech, and behavioral abnormalities (OMIM:619475, 1/29)
- SPTLC1 (serine palmitoyltransferase long chain base subunit 1): Juvenile amyotrophic lateral sclerosis (ORPHA:300605, frequent)
- SPTLC2 (serine palmitoyltransferase long chain base subunit 2): Juvenile amyotrophic lateral sclerosis (ORPHA:300605, frequent)
- SURF1 (SURF1 cytochrome c oxidase assembly factor): mitochondrial complex IV deficiency, nuclear type 1 (OMIM:220110, 11/11)
- SYNE1 (spectrin repeat containing nuclear envelope protein 1): Juvenile amyotrophic lateral sclerosis (ORPHA:300605, frequent)
- TACO1 (translational activator of cytochrome c oxidase I): mitochondrial complex IV deficiency, nuclear type 1 (OMIM:220110, 11/11)
- TANGO2 (transport and golgi organization 2 homolog): recurrent metabolic encephalomyopathic crises-rhabdomyolysis-cardiac arrhythmia-intellectual disability syndrome (OMIM:616878, 2/2)
- TARDBP (TAR DNA binding protein): Juvenile amyotrophic lateral sclerosis (ORPHA:300605, frequent)
- TBCD (tubulin folding cofactor D): early-onset progressive diffuse brain atrophy-microcephaly-muscle weakness-optic atrophy syndrome (OMIM:617193, 6/7)
- TH (tyrosine hydroxylase): Autosomal recessive dopa-responsive dystonia (ORPHA:101150, frequent)
- TMEM106B (transmembrane protein 106B): leukodystrophy, hypomyelinating, 16 (OMIM:617964, 2/4)
- TRMT10A (tRNA methyltransferase 10A): Primary microcephaly-mild intellectual disability-young-onset diabetes syndrome (ORPHA:391408, occasional)
- TRMT2B (tRNA methyltransferase 2B): Juvenile amyotrophic lateral sclerosis (ORPHA:300605, frequent)
- TSPOAP1 (TSPO associated protein 1): Autosomal recessive dopa-responsive dystonia (ORPHA:101150, frequent)
- TUBGCP2 (tubulin gamma complex component 2): pachygyria, microcephaly, developmental delay, and dysmorphic facies, with or without seizures (OMIM:618737, 1/2)
- UBQLN2 (ubiquilin 2): Juvenile amyotrophic lateral sclerosis (ORPHA:300605, frequent)
- UGGT1 (UDP-glucose glycoprotein glucosyltransferase 1): Congenital disorder of glycosylation, type IICC (OMIM:621381, 5/9)
- VCP (valosin containing protein): frontotemporal dementia and/or amyotrophic lateral sclerosis 6 (OMIM:613954, 5/9)
- VRK1 (VRK serine/threonine kinase 1): pontocerebellar hypoplasia type 1A (OMIM:607596, 2/2)
- WDR4 (WDR4 tRNA N7-guanosine methyltransferase non-catalytic subunit): microcephaly, growth deficiency, seizures, and brain malformations (OMIM:618346, 2/2)
- WDR62 (WD repeat domain 62): microcephaly 2, primary, autosomal recessive, with or without cortical malformations (OMIM:604317, 1/9)
- WSB2 (WD repeat and SOCS box containing 2): Luo-Agrawal neurodevelopmental syndrome (OMIM:621552, 1/2)

Phenotype: Brisk reflexes
Tendon reflexes that are noticeably more active than usual (conventionally denoted 3+ on clinical examination). Brisk reflexes may or may not indicate a neurological lesion. They are distinguished from hyperreflexia by the fact that hyerreflexia is characterized by hyperactive repeating (clonic) reflexes, which are considered to be always abnormal.
Identifier: HP:0001348
Synonyms: Brisk deep tendon reflexes
Parent terms: is a Hyperreflexia
